Organism: Canis lupus familiaris
Source: Gene Ontology annotations
Aspect: molecular function
Evidence codes: IEA electronic annotation

Genes annotated directly (1):
- HSD17B10: enables, IEA

GO term: cardiolipin dehydrogenase (NAD+) activity
Catalysis of the reaction: a cardiolipin + NAD+ = a diphosphatidylglycerone + NADH + H+.
Identifier: GO:0160241
Parent terms: is a oxidoreductase activity, acting on the CH-OH group of donors, NAD or NADP as acceptor
